ZNF142 (zinc finger protein 142)
Homo sapiens, ChEA3, ARCHS4 co-expression library

Content: the 300 genes whose expression follows the factor's most closely across public RNA-seq samples

Co-expressed genes (300):
TAB1, SRCAP, HCFC1, KMT2D, POMGNT1, PRRC2A, PRPF8, SRRM2, POM121, PRR12, HUWE1, PRRC2B, CHERP, MYBBP1A, PCNX3, TRRAP, SF1, SETD1A, ANKRD52, CIC, KMT2B, GCN1, LARP1, SEC16A, PPRC1,
ILF3, HNRNPUL1, ACIN1, INTS1, SPEN, ATXN2L, U2AF2, SYMPK, TICRR, CLUH, UPF1, PPP6R1, SF3A1, INCENP, ZMIZ2, KDM5C, RAVER1, POLR1A, SBF1, CAD, UBA1, DDX11, REXO1, CPSF7, HIC1,
SMG5, NOP9, EIF4G1, NACC1, POM121C, TAOK2, ZNF598, GATAD2A, SUPT6H, FBRS, NCOR2, GTF3C1, TCF20, ZNF875, SNRNP200, RAI1, BCL9L, ARID1A, NEURL4, SCAF1, FBRSL1, PHRF1, TNPO2, PKD1P1, UBTF,
NUP210, SCRIB, EP300, CAPN15, LENG8, SETD1B, ELOCP4, TRIM28, NMTRS-TGA3-1, IGHD1-1, IGHD1-14, IGHD1-20, IGHD1-26, IGHD1-7, IGHD1OR15-1A, IGHD1OR15-1B, IGHD2-21, IGHD4-11, IGHD4-17, IGHD4-23, IGHD4-4, IGHD4OR15-4A, IGHD4OR15-4B, IGHD5-12, IGHD5-18,
IGHD5-24, IGHD5-5, IGHD5OR15-5A, IGHD5OR15-5B, IGHD6-13, IGHD6-19, IGHD6-25, IGHD6-6, IGHD7-27, IGHVIII-22-2, TRBD1, TRDD1, TRDD2, TRDD3, TRIM60P10Y, UBR4, POLE, PLAGL2, IGHD3OR15-3A, IGHD3OR15-3B, ELOCP13, ZNF865, MLLT6, TSPY21P, NDOR1,
PTPN23, ERF, YWHAEP2, ZC3H7B, KRTAP5-14P, MAZ, BAG6, HNRNPL, MTND3P3, TSPY16P, NUP153, CNOT1, SREBF2, STK10, ELOCP9, SLC7A1, NUP188, SMCR8, ZNF512B, BAZ2A, JADE2, IGHD2OR15-2A, IGHD2OR15-2B, CREBBP, MARK2,
NSD1, CDY8P, UBAP2L, PRPF19, PPP1R9B, SMG7, NSD2, CNOT3, RPTOR, ATN1, LMNB2, SF3B3, FBXL19, TET3, CPSF1, ANAPC2, KDM2A, BLTP2, SKI, MTND3P20, DHX37, SRRT, RNF40, ATXN7L3, NOL6,
EEF2, CDK12, USP19, TNRC18, DIDO1, IGKV2D-36, WNK1, CARM1, INPPL1, SNAPC4, SNRNP70, HASPIN, CABIN1, URB1, WIZ, MDC1, ELOCP10, ELOCP34, FUS, EIF3C, STRN4, GIT1, ZNF646, LARP1BP3, BRD2,
CHD3, PIEZO1, GSK3A, CIZ1, VARS1, MTA2, GBF1, CRIPTOP1, NIFK, ZDHHC8, DOT1L, POLR2A, ARHGDIA, TCF3, ZNF592, GTPBP1, PLCG1, PIP5K1A, POLRMT, KLC2, KLF16, CRAMP1, ESPL1, GANAB, MTA1,
MINK1, RANGAP1, DNM2, DENND4B, MLLT1, SART1, GIGYF1, SP1, USP9YP24, BRPF1, XAB2, EDC4, RECQL4, ZC3H18, SMPD4, DVL3, AMBRA1, SSRP1, DCAF15, CCAR2, RCC2, RBM14, RAB35, IPO4, FOXM1,
MEF2D, FOXK1, DAZAP1, CHD4, TMEM259, MTOR, PKN1, PRKCSH, PDCD11, BRK1P2, ZNF777, MED12, RRP1B, IGHVII-67-1, HIRA, WDTC1, PES1, RTEL1, TACC3, CHAF1A, UBQLN4, ATP13A1, PBX2, KLF13, SYNGAP1,
NCAPD2, SF3A2, TMEM201, ATAD3A, CCDC88C, UBE2V1P7, MAPK8IP3, ELOCP17, SMC1A, NPLOC4, CSNK1G2, RAPGEF1, BTBD2, PACS1, MED25, ITPR3, SZRD1, TTLL12, ASXL1, MYBL2, GRK2, CHD8, SENP3, TRAF7, BOP1
